microRNA set: cell part morphogenesis
Species: Homo sapiens
Database: miEAA, miRPathDB GO Biological process mature

microRNAs (39):
- hsa-miR-1-5p
- hsa-miR-429
- hsa-miR-376c-3p
- hsa-miR-519a-3p
- hsa-miR-148b-3p
- hsa-miR-34a-5p
- hsa-miR-21-5p
- hsa-miR-451a
- hsa-miR-205-5p
- hsa-miR-29a-3p
- hsa-miR-218-5p
- hsa-miR-6132
- hsa-miR-6836-5p
- hsa-miR-199a-5p
- hsa-miR-663a
- hsa-miR-19a-3p
- hsa-miR-487a-3p
- hsa-miR-133b
- hsa-miR-124-3p
- hsa-miR-126-3p
- hsa-miR-200a-3p
- hsa-miR-200b-3p
- hsa-miR-203a-3p
- hsa-miR-146a-5p
- hsa-miR-22-3p
- hsa-miR-448
- hsa-miR-214-3p
- hsa-miR-1-3p
- hsa-miR-33b-5p
- hsa-miR-31-3p
- hsa-miR-222-3p
- hsa-miR-223-3p
- hsa-miR-206
- hsa-miR-200c-3p
- hsa-miR-9-5p
- hsa-miR-519c-3p
- hsa-miR-30a-5p
- hsa-miR-9-3p
- hsa-miR-135a-5p
